# NONHSAG003032

Organism: Homo sapiens
Source: miEAA, NPInter mature

microRNAs (33):
- hsa-miR-129-2-3p
- hsa-miR-129-5p
- hsa-miR-143-3p
- hsa-miR-144-3p
- hsa-miR-190a-5p
- hsa-miR-199a-5p
- hsa-miR-199b-5p
- hsa-miR-19b-1-5p
- hsa-miR-216a-3p
- hsa-miR-28-3p
- hsa-miR-299-3p
- hsa-miR-302d-3p
- hsa-miR-3129-5p
- hsa-miR-33a-3p
- hsa-miR-33b-3p
- hsa-miR-3681-3p
- hsa-miR-377-3p
- hsa-miR-378a-5p
- hsa-miR-378b
- hsa-miR-378c
- hsa-miR-378d
- hsa-miR-378e
- hsa-miR-378f
- hsa-miR-378h
- hsa-miR-378i
- hsa-miR-422a
- hsa-miR-4770
- hsa-miR-486-3p
- hsa-miR-6088
- hsa-miR-668-3p
- hsa-miR-670-5p
- hsa-miR-708-3p
- hsa-miR-760
